Organism: Homo sapiens
Source: Enrichr library HuBMAP ASCTplusB augmented 2022
Set type: marker genes of a cell type
Resource: https://hubmapconsortium.github.io/ccf-asct-reporter/

Genes (107):
- CTLA4 (cytotoxic T-lymphocyte associated protein 4)
- CTSC (cathepsin C)
- LTB (lymphotoxin beta)
- EVI2A (ecotropic viral integration site 2A)
- ZAP70 (zeta chain of T cell receptor associated protein kinase 70)
- SP140 (SP140 nuclear body protein)
- GRAP2 (GRB2 related adaptor protein 2)
- LSP1 (lymphocyte specific protein 1)
- CD3E (CD3 epsilon subunit of T-cell receptor complex)
- ITGB7 (integrin subunit beta 7)
- MEI1 (meiotic double-stranded break formation protein 1)
- RP11-550F7.1
- PRKCQ (protein kinase C theta)
- CXCR4 (C-X-C motif chemokine receptor 4)
- CD52 (CD52 molecule)
- FCHO1 (FCH and mu domain containing endocytic adaptor 1)
- NKG7 (natural killer cell granule protein 7)
- TMEM273 (transmembrane protein 273)
- SRGN (serglycin)
- CD3
- CD5 (CD5 molecule)
- SASH3 (SAM and SH3 domain containing 3)
- FMNL1 (formin like 1)
- CD53 (CD53 molecule)
- GPR19 (G protein-coupled receptor 19)
- AC013264.1
- TRAC (T cell receptor alpha constant)
- LAPTM5 (lysosomal protein transmembrane 5)
- RP11-1094M14.8
- CCR5 (C-C motif chemokine receptor 5)
- RASAL3 (RAS protein activator like 3)
- PYHIN1 (pyrin and HIN domain family member 1)
- LPXN (leupaxin)
- TCRAB
- SELPLG (selectin P ligand)
- LCP1 (lymphocyte cytosolic protein 1)
- FCMR (Fc mu receptor)
- ITGAL (integrin subunit alpha L)
- TRBC2 (T cell receptor beta constant 2)
- UBASH3A (ubiquitin associated and SH3 domain containing A)
- THEMIS (thymocyte selection associated)
- STAT4 (signal transducer and activator of transcription 4)
- PTCH2 (patched 2)
- SH2D2A (SH2 domain containing 2A)
- SPOCK2 (SPARC (osteonectin), cwcv and kazal like domains proteoglycan 2)
- ICOS (inducible T cell costimulator)
- NCKAP1L (NCK associated protein 1 like)
- MYO1G (myosin IG)
- DOCK8 (dedicator of cytokinesis 8)
- WAS (WASP actin nucleation promoting factor)
- ETS1 (ETS proto-oncogene 1, transcription factor)
- PPP1R16B (protein phosphatase 1 regulatory subunit 16B)
- DOK2 (docking protein 2)
- SLAMF6 (SLAM family member 6)
- SEPTIN1 (septin 1)
- SH2D1A (SH2 domain containing 1A)
- CST7 (cystatin F)
- LCK (LCK proto-oncogene, Src family tyrosine kinase)
- TIPE2 (TNF alpha induced protein 8 like 2)
- PTPN22 (protein tyrosine phosphatase non-receptor type 22)
- CD6 (CD6 molecule)
- GPSM3 (G protein signaling modulator 3)
- JAKMIP1 (janus kinase and microtubule interacting protein 1)
- P2RY10 (P2Y receptor family member 10)
- ARHGAP25 (Rho GTPase activating protein 25)
- DPEP2 (dipeptidase 2)
- ARHGDIB (Rho GDP dissociation inhibitor beta)
- FXYD5 (FXYD domain containing ion transport regulator 5)
- SIRPG (signal regulatory protein gamma)
- PRKCH (protein kinase C eta)
- AKNA (AT-hook transcription factor)
- CARMIL2 (capping protein regulator and myosin 1 linker 2)
- CD4 (CD4 molecule)
- GPR171 (G protein-coupled receptor 171)
- HCLS1 (hematopoietic cell-specific Lyn substrate 1)
- PARVG (parvin gamma)
- ITGB2 (integrin subunit beta 2)
- LCP2 (lymphocyte cytosolic protein 2)
- PTPRCAP (protein tyrosine phosphatase receptor type C associated protein)
- CD3D (CD3 delta subunit of T-cell receptor complex)
- CD2 (CD2 molecule)
- DOCK10 (dedicator of cytokinesis 10)
- CD96 (CD96 molecule)
- IL2RB (interleukin 2 receptor subunit beta)
- CYTH4 (cytohesin 4)
- MAP4K1 (mitogen-activated protein kinase kinase kinase kinase 1)
- SIT1 (signaling threshold regulating transmembrane adaptor 1)
- SLAMF1 (signaling lymphocytic activation molecule family member 1)
- IKZF1 (IKAROS family zinc finger 1)
- CD48 (CD48 molecule)
- TRBC1 (T cell receptor beta constant 1)
- PTPN7 (protein tyrosine phosphatase non-receptor type 7)
- CD7 (CD7 molecule)
- CD247 (CD247 molecule)
- TRAT1 (T cell receptor associated transmembrane adaptor 1)
- PSTPIP1 (proline-serine-threonine phosphatase interacting protein 1)
- TRPV2 (transient receptor potential cation channel subfamily V member 2)
- P2RY8 (P2Y receptor family member 8)
- TBX21 (T-box transcription factor 21)
- CXorf65 (chromosome X open reading frame 65)
- GPR68 (G protein-coupled receptor 68)
- MFNG (MFNG O-fucosylpeptide 3-beta-N-acetylglucosaminyltransferase)
- TNFSF8 (TNF superfamily member 8)
- PRF1 (perforin 1)
- DOCK2 (dedicator of cytokinesis 2)
- EVI2B (ecotropic viral integration site 2B)
- GZMA (granzyme A)

Set: CD4+ T - Small Intestine
